InterPro Predicted Protein Domain Annotations
Organism: Homo sapiens
Source: Harmonizome
Protein domains predicted for gene products based on sequence similarity to known domain signatures

Haptoglobin: HPR
Ferrochelatase: FECH
P2X4 purinoceptor: P2RX4
XPG-I domain: ERCC5, EXO1, FEN1, GEN1
ALB/AFP/VDB: AFM, AFP, ALB, GC
Nuclear Testis protein/FAM22: NUTM1, NUTM2A, NUTM2B, NUTM2F, NUTM2G
Phosphoglycerate mutase 1: BPGM, PGAM1, PGAM2, PGAM4
Protein strawberry notch: SBNO1, SBNO2
P2Y14 purinoceptor: P2RY14
Thyrotropin receptor: TSHR
Protein of unknown function DUF1466: PIMREG
Peptidase, FtsH: AFG3L2, SPG7, YME1L1
CC chemokine receptor 8: CCR8
Sugar isomerase (SIS): GCKR, GFPT1, GFPT2
Sec39 domain: NBAS
Apple domain: F11, KLKB1
Protein of unknown function DUF3350: TBC1D1, TBC1D4
P2Y13 purinoceptor: GPR87, P2RY13
Ryanodine receptor: RYR1, RYR2, RYR3
Translocation protein Sec63: SEC63
Oxytocin receptor: OXTR
Sodium:neurotransmitter symporter, GABA, GAT-3: SLC6A11
Domain of unknown function DUF1725: PRORY
Protein of unknown function DUF2305: LDAH
Somatostatin receptor 1: SSTR1
S-adenosylmethionine decarboxylase subgroup: AMD1
Domain of unknown function DUF4042: HEATR6
Domain of unknown function DUF4210: ATOSA, ATOSB
Angiotensinogen: AGT
Protein of unknown function DUF2046: CCDC6
